# enriched in cell cycle (M167)

Organism: Homo sapiens
Source: Blood transcription modules (Li and others, 2014)

Genes (15):
- AKT1 (AKT serine/threonine kinase 1)
- BCL2L1 (BCL2 like 1)
- CDC34 (cell division cycle 34, ubiquitin conjugating enzyme)
- DNM2 (dynamin 2)
- EHMT2 (euchromatic histone lysine methyltransferase 2)
- FLNA (filamin A)
- GSPT1 (G1 to S phase transition 1)
- MAD1L1 (mitotic arrest deficient 1 like 1)
- PPP2R1A (protein phosphatase 2 scaffold subunit Aalpha)
- PSMD3 (proteasome 26S subunit, non-ATPase 3)
- RBM38 (RNA binding motif protein 38)
- SESN3 (sestrin 3)
- STRADB (STE20 related adaptor beta)
- TGFB1 (transforming growth factor beta 1)
- TSC2 (TSC complex subunit 2)
